Organism: Homo sapiens
Source: miEAA, GO Annotations indirect mature

microRNAs (101):
- hsa-miR-4644
- hsa-miR-26a-5p
- hsa-miR-92a-3p
- hsa-miR-744-5p
- hsa-let-7f-1-3p
- hsa-miR-15b-5p
- hsa-miR-4789-5p
- hsa-miR-942-5p
- hsa-miR-4273
- hsa-let-7a-3p
- hsa-miR-5692c
- hsa-miR-369-3p
- hsa-miR-4677-5p
- hsa-miR-29a-5p
- hsa-miR-1246
- hsa-miR-877-3p
- hsa-miR-155-5p
- hsa-miR-6127
- hsa-miR-199a-5p
- hsa-miR-195-5p
- hsa-miR-769-5p
- hsa-miR-183-5p
- hsa-miR-6830-5p
- hsa-miR-16-5p
- hsa-miR-4306
- hsa-miR-5582-5p
- hsa-miR-513a-3p
- hsa-miR-29a-3p
- hsa-miR-15a-5p
- hsa-miR-122b-5p
- hsa-miR-377-3p
- hsa-miR-6083
- hsa-miR-8064
- hsa-miR-29b-3p
- hsa-miR-190a-3p
- hsa-miR-27a-3p
- hsa-miR-98-3p
- hsa-miR-4330
- hsa-miR-6731-5p
- hsa-miR-4311
- hsa-miR-1910-5p
- hsa-miR-4448
- hsa-miR-6787-3p
- hsa-miR-4510
- hsa-miR-9-5p
- hsa-miR-501-5p
- hsa-miR-6130
- hsa-miR-5692b
- hsa-miR-3606-3p
- hsa-miR-8485
- hsa-miR-26a-1-3p
- hsa-miR-203a-3p
- hsa-miR-4643
- hsa-miR-7156-5p
- hsa-miR-96-5p
- hsa-miR-1277-5p
- hsa-miR-1185-1-3p
- hsa-miR-4257
- hsa-miR-138-1-3p
- hsa-miR-182-5p
- hsa-miR-99b-3p
- hsa-miR-4465
- hsa-miR-6133
- hsa-miR-8085
- hsa-miR-6739-3p
- hsa-miR-513c-3p
- hsa-miR-129-1-3p
- hsa-miR-383-3p
- hsa-miR-101-5p
- hsa-miR-26b-5p
- hsa-miR-5697
- hsa-let-7f-2-3p
- hsa-miR-346
- hsa-miR-1297
- hsa-miR-8068
- hsa-miR-409-5p
- hsa-miR-224-5p
- hsa-miR-409-3p
- hsa-miR-425-5p
- hsa-miR-375-3p
- hsa-miR-142-3p
- hsa-miR-583
- hsa-miR-33a-3p
- hsa-miR-6760-5p
- hsa-miR-374a-5p
- hsa-miR-374b-5p
- hsa-miR-616-5p
- hsa-miR-5011-5p
- hsa-miR-5683
- hsa-let-7b-3p
- hsa-miR-410-3p
- hsa-miR-561-5p
- hsa-miR-4255
- hsa-miR-185-5p
- hsa-miR-6129
- hsa-miR-1185-2-3p
- hsa-miR-6873-5p
- hsa-miR-548c-3p
- hsa-miR-551b-5p
- hsa-miR-3065-3p
- hsa-miR-6847-5p

microRNA set: positive regulation of protein localization to cilium (GO:1903566)
